# glycogen storage disease IV

Organism: Saccharomyces cerevisiae S288C
Source: Alliance of Genome Resources disease annotations
Evidence codes: IEA electronic annotation; ISS sequence or structural similarity

A glycogen storage disease that has material basis in homozygous or compound heterozygous mutation in the GBE1 gene, which encodes the glycogen branching enzyme, on chromosome 3p12.

Associated genes (1):
- GLC3 (1,4-alpha-glucan branching enzyme): implicated via orthology, IEA based on GBE1 (Hsa), Gbe1 (Mmu) | implicated, ISS based on GBE1 (Hsa) PMID:8463281

Identifier: DOID:2750
Synonyms: amylopectinoses; amylopectinosis; Andersen's Disease; Andersen Disease; Brancher deficiencies; Brancher Deficiency
Parent terms: is a autosomal recessive disease; is a glycogen storage disease
